Viral_Huang01_15genes
Homo sapiens, GeneSigDB

TABLE 1 Summary of Genes Upregulated by Induction of HCV NS Proteins (Hepatitis C Virus  Nonstructural proteins) Genes upregulated in the 10th day after removal of Dox; Table 1 shows the genes whose mRNA level was increased most efficiently (fold change ^ 2) at day 5 and at day 10  respectively  after removal of Dox from the medium. Note. Genes whose average difference (a.v.) of expression .100 are shown and listed in order of inducing fold. Data are presented as fold
changes calculated according to the a.v. of the genes before and after induction.

Tissue: Viral
Study organism: Human
Platform: affy_HuGeneFL
Source paper: PMID 11237719, Table1b1

Genes (15):
- ATP5F1C (ATP synthase F1 subunit gamma)
- YWHAE (tyrosine 3-monooxygenase/tryptophan 5-monooxygenase activation protein epsilon)
- PSMD6 (proteasome 26S subunit, non-ATPase 6)
- CYP1A2 (cytochrome P450 family 1 subfamily A member 2)
- IL2RG (interleukin 2 receptor subunit gamma)
- EIF4A3 (eukaryotic translation initiation factor 4A3)
- UPK2 (uroplakin 2)
- PPT1 (palmitoyl-protein thioesterase 1)
- PSMC2 (proteasome 26S subunit, ATPase 2)
- COX11 (cytochrome c oxidase copper chaperone COX11)
- STIM1 (stromal interaction molecule 1)
- HGD (homogentisate 1,2-dioxygenase)
- MSMO1 (methylsterol monooxygenase 1)
- R3HDM1 (R3H domain containing 1)
- SMARCC1 (SWI/SNF related BAF chromatin remodeling complex subunit C1)
